Organism: Arabidopsis thaliana
Source: Gene Ontology annotations
Aspect: biological process
Evidence codes: IBA biological aspect of ancestor; IMP mutant phenotype

Genes annotated directly (3):
- AT4G21820 (binding / calmodulin binding protein): involved in, IBA
- JASON (aspartyl/glutamyl-tRNA(Asn/Gln) amidotransferase subunit): involved in, IMP PMID:25757555
- PS1: involved in, IMP PMID:25757555

GO term: establishment of meiotic spindle localization
The cell cycle process in which the directed movement of the meiotic spindle to a specific location in the cell occurs.
Identifier: GO:0051295
Synonyms: establishment of meiotic spindle localisation; meiotic spindle positioning; spindle positioning involved in meiotic cell cycle
Parent terms: is a establishment of spindle localization; is a meiotic cell cycle process
